kasumi1
Homo sapiens, Harmonizome dataset GeneRIF Biological Term Annotations

Set type: biological term
Association: gene-biological term associations from literature-supported statements describing functions of genes
Measurement: association by literature curation

Genes (10):
IL1B, RUNX1, TLE1, RUNX1T1, CCND2, TNF, TP53, IFNG, KIT, TLE4
